Transcription factor: ZNF317 (zinc finger protein 317)
Species: Homo sapiens
Database: ChEA3 tissue library, cervix
Content: genes co-expressed with the factor in samples of this tissue

Co-expressed genes (300):
LYAR, POLR3K, NGDN, SDHAF2, RPL5P24, PFDN2, TUBGCP2, SCNM1, STX11, MTCO2P12, NDUFB1, CSMD1, GRPEL1, RP11-179A10.2, RPL7P1, MRPL27, MRPL22, COX6B1, SNRPD3, NDUFA2, FAM209A, BNIP1, SNRPD2, EIF3K, ATP5MJ,
RP11-38O23.4, RP11-452D12.1, ZNF414, NDUFC1, GAPT, MRPS23, AC003080.4, NACA3P, RP11-270M14.1, AL513523.1, AL513523.2, CD36, PPIF, CTC-543D15.1, NINJ1, CADM1, NUDT19, NDUFAF1, NAIF1, PLA2G2D, RP11-30K9.1, PTGER4, PEAK3, GRM3, CAMK2B,
TIMM17A, RP1-292B18.1, MLX, FSAF1, SNRPD1, ECD, RPL7P13, ZMAT5, MAP3K8, TRAPPC2B, NDE1P2, PPARG, PRPF3, RPS6KA6, CDKAL1, BTBD9, LY9, CTD-2061E19.1, ZNF100, TMPRSS11B, WDR83OS, CTD-2651B20.5, RRP15, SSU72, SPACA7,
TFIP11, PTGIR, OR4F13P, MED19, NUBP1, GS1-124K5.12, ARID3A, UNGP1, CPB1, RPL26L1, PLAC8, RPL7P9, CBFA2T3, TSLIG1, MRPL52, HSPA8P8, SARNP, FGF23, PAF1, KIN, RUNX3, LIPH, RAB39A, NANS, FBXO48,
ANAPC10, RAD51C, CCDC59, PDGFA, SHLD1, RP11-36C20.1, ATP5F1A, PDE6H, CD47, CSTF1, AC093142.2, TERF2, SRSF4, UBL5, CLEC1B, MMACHC, SH2D3A, KCNJ3, SERPINB11, NFKBIB, RP11-217O12.1, PCDHB11, IL5RA, ZNF527, IL19,
UQCR10, UQCC3, PSMB3, CTD-2090I13.3, AC009362.2, SAP18, RPS27P29, RPL34P23, MRPL20, RPL12P15, AP1M1, COMMD9, COX19, CHST5, RP11-401L13.4, AC008074.1, VSIG4, RP11-247I13.3, MED7, CCL23, NDUFB4, SUB1P3, GABBR2, AC002075.4, DCTN6,
PCDH9, SCYL3, CHURC1-FNTB, LANCL3, RP11-345J13.1, RAB20, RP11-102M11.1, SLC3A1, CTSLP2, HMGB1P19, DAW1, CAGE1, RPGRIP1, VRK3, FXN, LYSET, AC005251.3, RPL10AP2, PGAM5, TIPE2, KIR2DL1, EEF1E1, TRIM21, RP3-423B22.5, MAFF,
SPATA1, METTL2A, CRB1, TIMM10, RPL24P2, ATP5F1EP2, DCANP1, TVP23A, CD226, GPR85, RP11-113I24.1, FEM1A, AC025750.5, NPM1P39, VAV1, SUPT4H1, ATAD3C, CYB5A, PLA2G2C, RPS4XP18, RRAGD, RP3-455J7.3, HEPACAM, TBXAS1, AHDC1,
AC091633.2, DPPA4, OR51E2, IGHVII-23-1, AC073055.2, FBXW12, TIMM50, DNAJC19P9, HSPD1P10, AICDA, FAM133DP, EMC3, RPL34P17, EYA1, RPL7AP30, P2RY12, STEEP1, RP11-481E4.1, PSMD9, UTP11, CIMAP3, CDC20B, OLAH, ATP5F1D, MRPL14,
RP4-803A2.1, RPS27L, STX8, RP11-20O24.1, SAG, TBC1D7, RP11-549L6.2, ISY1, CCL4L2, BCCIP, CNKSR2, CD52, ANAPC16, AEN, CSF2RA, FGD5P1, NDUFA3, RP11-134F2.8, PSENEN, BST1, FRMPD1, S100A12, DNMT3A, MGST2, GTPBP4,
NOP10, SF3B5, PCDHB9, TOX4, ZPR1, RPL7P24, UTP14A, RHOH, CRIPT, MTRNR2L5, RP11-114H23.3, TEDDM1, GZMH, RPL21P2, RALYL, RP11-113C12.2, DNAJC7, IL6R, SINHCAFP3, AC073264.10, WDR83, MAGOH, CCL2, PET100, C1orf174,
SLIRP, UBA52, DBI, CELF4, CD83, POLR1G, LRG1, NEUROD2, KLLN, TLR8, RBMX2, COX14, SNRPF, MPP1, HSPA4, MTHFS, RP11-169K16.8, NHP2, LRRC56, CCL4, PFDN5, RP5-874C20.8, AL353898.1, PARD6B, RNASE6
